Organism: Drosophila melanogaster
Source: FlyEnrichr library GO Biological Process GeneRIF Predicted zscore
Set type: genes predicted for the term from their co-expression with genes already linked to it

Genes (80):
Doc1, sinu, ogre, CtBP, Dll, hh, Ser, Tollo, dally, Doc3, TBPH, heph, kuk, Rtnl1, esn, Egfr, crb, ft, tld, mirr, NetA, Nrx-IV, Ephrin, en, sog,
ec, N, grn, Septin5, Toll-7, grh, salm, Dcp-1, Inx2, smo, fj, Fas3, tkv, Doc2, shg, bowl, Eph, Lrt, trn, drl, Dlish, hth, Nrg, exd, fz,
Gli, ed, fz2, emc, sn, mth, Sema2b, Utx, vari, mav, bou, noc, rols, ci, robo2, dpp, PlexB, numb, wnd, nkd, uif, sas, Lac, ds, wg,
18w, Delta, ihog, MED24, Inx3

Gene list: negative regulation of decapentaplegic signaling pathway (GO:0090099)
